# retrograde trans-synaptic signaling

Organism: Drosophila melanogaster
Source: Gene Ontology annotations
Aspect: biological process
Evidence codes: IGI genetic interaction; IMP mutant phenotype

Cell-cell signaling from post to pre-synapse, across the synaptic cleft.

Genes annotated directly (6):
- Syx4 (Syntaxin 4): involved in, IMP PMID:27223326
- inc (insomniac): acts upstream of positive effect, IMP PMID:31278365
- Pef (Peflin): acts upstream of positive effect, IMP PMID:31278365
- Cul3 (Cullin 3): acts upstream of positive effect, IMP PMID:31278365
- gbb (glass bottom boat): involved in, IGI with myd PMID:33667157
- myd (mayday): acts upstream of positive effect, IMP PMID:33667157

Identifier: GO:0098917
Parent terms: is a trans-synaptic signaling
